Term: ICD10:C73
Species: Homo sapiens
Database: DISEASES (Jensen lab), knowledge channel; confidence from 1 to 5

Genes annotated directly: confidence 4, AmyCo (6):
APCS APOA4 APOE CALCA CALCB CHGB
